lmo1
Homo sapiens, Harmonizome dataset GeneRIF Biological Term Annotations

LIM domain only 1 (rhombotin 1). This locus encodes a transcriptional regulator that contains two cysteine-rich LIM domains but lacks a DNA-binding domain. LIM domains may play a role in protein interactions; thus the encoded protein may regulate transcription by competitively binding to specific DNA-binding transcription factors. Alterations at this locus have been associated with acute lymphoblastic T-cell leukemia. Chromosomal rearrangements have been observed between this locus and at least two loci, the delta subunit of the T-cell antigen receptor gene and the LIM domain binding 1 gene. Alternatively spliced transcript variants have been described. [provided by RefSeq, Jul 2012] (NCBI Entrez Gene Database, 4004)

Set type: biological term
Association: gene-biological term associations from literature-supported statements describing functions of genes
Measurement: association by literature curation

Genes (4):
- GSDMA (gasdermin A)
- LMO1 (LIM domain only 1)
- RUNX3 (RUNX family transcription factor 3)
- TGFB1 (transforming growth factor beta 1)
